microRNA set: GO0019229 regulation of vasoconstriction
Species: Homo sapiens
Database: miEAA, miRWalk GO mature

microRNAs (14):
hsa-miR-1-3p hsa-miR-100-5p hsa-miR-10a-5p hsa-miR-122-5p hsa-miR-124-3p hsa-miR-155-5p hsa-miR-192-5p hsa-miR-193b-3p hsa-miR-199a-5p hsa-miR-215-5p hsa-miR-26b-5p hsa-miR-335-5p hsa-miR-484 hsa-miR-802
